Organism: Mus musculus
Source: Enrichr library ESCAPE
Set type: gene sets from embryonic stem cell studies: binding targets, perturbation responses, interactions and screen hits
Resource: http://www.maayanlab.net/ESCAPE/

Genes (2867):
1700010I14Rik, 1700012A03Rik, 1700020L24Rik, 1700024G13Rik, 1700049L16Rik, 1700067K01Rik, 1700071K01Rik, 1700129C05Rik, 1810009A15Rik, 2310011J03Rik, 2510039O18Rik, 2610042L04Rik, 2810032G03Rik, 2900005J15Rik, 40238, 40242, 40246, 40430, 4631405J19Rik, 4632404H12Rik, 4921517D22Rik, 4930433N12Rik, 4930447C04Rik, 4930470P17Rik, 4930483J18Rik,
4930503L19Rik, 4930583K01Rik, 4930591A17Rik, 4931429L15Rik, 4932435O22Rik, 4933402J07Rik, 4933427D06Rik, 4933430F08RIK, 5031439G07Rik, 5330438I03Rik, Grp, 5730409E04Rik, 6430548M08Rik, 6430571L13Rik, 9030612E09Rik, 9230020A06Rik, 9230109A22Rik, 9330158H04Rik, 9330175E14Rik, 9430077A04Rik, 9530091C08Rik, 9630041N07RIK, A230052G05Rik, A230072I06Rik, A330070K13Rik,
A430108E01RIK, A530016L24Rik, A530021J07, A530053G22Rik, A530095I07Rik, A630001O12Rik, A730018C14Rik, A830008O07, A830018L16Rik, A830019P07Rik, A930018P22Rik, AA388235, AA408296, AA536749, Aacs, Aar2, Aars2, Aasdhppt, AB041803, AB093257, AB206790, AB212223, Abca16, Abcb4, Abcb6,
Abcb9, Abcc1, Abcc12, Abcc5, Abcg2, Abhd16a, Abhd4, Abhd5, Ablim2, Abt1, Abtb3, Acad11, Acat3, Acbd5, Acbd6, Accsl, Ace, Acer3, Aco1, Acot1, Acot2, Acsl6, Acta1, Actl6b, Actn4,
Actr3, Actr3b, Acvr1, Acvr1b, Acvrl1, Adam11, Adam23, Adam29, Adam7, Adamts13, Adamts2, Adamts20, Adap2, Adarb2, Adat2, Adck1, Adcy4, Adcy5, Adcy9, Adcyap1, Adgrb1, Adgrb3, Adgrg3, Adm, Adprs,
Adra1a, Adra2a, Adra2c, Adrb3, Adrm1, Aebp2, AF085809, AF397014, AF529169, Aff1, Afg1l, Agap1, Agap2, Agap3, Ago1, Ago4, Agtpbp1, Agtr1b, Ahdc1, Ahi1, AI173486, AI314180, AI427515, AI449175, AI450948,
AI461788, AI504432, AI553587, AI593442, AI595406, AI839735, AI841794, AI842788, AI851790, AI894139, Aif1, Aipl1, AJ491325, AK003900, AK005167, AK005193, AK005748, AK006008, AK006033, AK006048, AK006122, AK006468, AK006503, AK006638, AK006670,
AK006923, AK007130, AK007195, AK007235, AK007241, AK007250, AK007277, AK007294, AK008654, AK008803, AK009098, AK009522, AK010559, AK010725, AK011251, AK013560, AK013788, AK013916, AK013941, AK014010, AK014062, AK014771, AK014832, AK014872, AK014905,
AK015207, AK015871, AK015939, AK015957, AK016064, AK016069, AK016218, AK016349, AK016429, AK016475, AK016490, AK016515, AK016534, AK016553, AK016577, AK016590, AK016694, AK016722, AK016920, AK017206, AK017430, AK017750, AK017897, AK018056, AK018150,
AK018330, AK018503, AK018572, AK018615, AK018689, AK018698, AK019388, AK019794, AK028716, AK028988, AK029414, AK029726, AK029738, AK029950, AK030047, AK030056, AK030769, AK030931, AK032603, AK033531, AK034089, AK036145, AK036170, AK036546, AK036565,
AK037444, AK037810, AK037945, AK038159, AK038734, AK038867, AK039293, AK039665, AK039796, AK041990, AK042863, AK044502, AK044685, AK045313, AK045605, AK046456, AK046543, AK046642, AK047983, AK048416, AK048997, AK051312, AK052521, AK052571, AK053909,
AK054210, AK076353, AK076360, AK076873, AK077138, AK077141, AK078927, AK080486, AK081324, AK081432, AK082301, AK083461, AK084043, AK084086, AK085085, AK085316, AK085367, AK086254, AK086464, AK086648, AK086768, AK087256, AK087319, AK089564, AK090048,
AK122466, AK129286, AK131622, AK131726, AK132230, AK132515, AK132663, AK132943, AK132953, AK132966, AK133041, AK133152, AK133251, AK133348, AK133399, AK133440, AK133558, AK133660, AK133955, AK134048, AK134097, AK134242, AK134880, AK136274, AK136337,
AK136454, AK136530, AK136620, AK136714, AK136831, AK137355, AK137776, AK138161, AK138164, AK138193, AK138223, AK138421, AK138823, AK139810, AK139984, AK140264, AK140333, AK140373, AK140523, AK140821, AK141001, AK141570, AK141807, AK141931, AK142828,
AK143789, AK143813, AK143876, AK143914, AK144150, AK144422, AK144534, AK144571, AK144689, AK144838, AK144853, AK145347, AK147248, AK147301, AK147314, AK147327, AK147460, AK147471, AK147522, AK147527, AK147539, AK147540, AK147550, AK147675, AK147961,
AK148233, AK149337, AK151394, AK151452, AK152535, AK153754, AK153762, AK154108, AK154451, AK154958, AK155246, AK156149, AK156842, AK157592, AK157823, AK158007, AK158130, AK158324, AK158329, AK158468, AK158756, AK158894, AK160260, AK160846, AK161311,
AK162044, AK162603, AK162871, AK163088, AK163687, AK163904, AK164185, AK165496, AK165582, AK170966, AK172953, AK172968, AK173168, AK173265, Ak8, Akr1b1, Akr7a5, Akt2, Akt3, AL033314, AL033326, Alg2, Alg3, Alk, Ambra1,
Amer3, AMY2, Angel1, Angpt4, Angptl6, Ank1, Ank3, Ankra2, Ankrd1, Ankrd33b, Ankrd34c, Ankrd40, Anks6, Ano4, Ano5, Anp32e, Anxa4, Ap1b1, Ap1g1, Ap1s1, Ap2m1, Ap3b2, Ap3d1, Apaf1, Apba2,
Apc2, Hap1, Api5, Aplp1, Apom, Apool, Aprt, Arap1, Arap3, Arf2, Por, Arhgap1, Arhgap26, Arhgap35, Arhgef1, Arhgef10l, Arhgef18, Arhgef2, Arid1a, Arid5a, Ark2n, Arl4a, Arl6ip6, Armc7, Armc8,
Arpc1a, Arpc4, Arpp21, Arrb1, Art3, Artn, Arvcf, Asap3, Asb1, Asb10, Asb18, Asb3, Asb8, Asic1, Asic2, Bnc1, Asic3, Aspdh, Asrgl1, Astn1, Astn2, Atl1, Atoh1, Atosb, Atp1a3, Atp23,
Atp2b2, Atp2b4, Atp2c1, Atp5mg, Atp5mj, Atp5po, Atp6v0a1, Atp6v0e2, Atp6v1b2, Atp6v1h, Atp7b, Atxn10, Atxn7l1, AU040320, AV312086, Aven, AW049604, AW125688, AW125753, AW146020, AW493845, AW548124, Axin2, AY078069, AY160971,
AY270177, AY512914, AY512922, AY523601, AY989826, Azi2, B3GNT1, B430319F04Rik, B4galnt2, B4galnt4, Babam2, Bach1, Bach2, Banf2, Barhl1, Barhl2, BAT4, BB288505, BC005537, BC006653, BC006909, BC011407, BC011467, BC012020, BC018101,
BC018196, BC018242, BC020002, BC021381, BC021475, BC021608, BC021611, BC021785, BC022623, BC022687, BC023755, BC023818, BC023820, BC024814, BC026613, BC026682, BC027127, BC027145, BC027309, BC027572, BC027644, BC028536, BC029103, BC030440, BC030477,
BC030902, BC031139, BC031202, BC034076, BC035537, BC036300, BC036313, BC037674, BC038286, BC038822, BC039980, BC043070, BC046305, BC048355, BC048553, BC048957, BC049688, BC049730, BC050016, BC051182, BC051545, BC051993, BC052056, BC052065, BC052328,
BC052446, BC054059, BC054080, BC054101, BC054747, BC055024, BC055111, BC056493, BC057022, BC057380, BC058768, BC059053, BC059093, BC059244, BC059842, BC059917, BC061108, BC061503, BC062109, BC062175, BC063749, BC065129, BC066028, BC066107, BC066145,
BC066797, BC067004, BC068270, BC072569, BC072573, BC072589, BC072598, BC072607, BC080787, BC085127, BC086615, BC089566, BC091647, BC092058, BC092282, BC093505, BC093523, BC094219, BC094596, BC096660, BC098072, BC098191, BC098195, BC098230, BC099466,
BC100468, BC100484, BC107364, BC107398, BC111527, Bcan, Bckdhb, Bcl2, Bcl3, Bcl9, Bco1, Bdh1, Bdkrb2, Bdnf, Best2, Bhlhe23, Bik, Blcap, Blnk, Bloc1s4, Bltp3b, Bmal1, Bmp2, Bmp7, Bmpr1b,
Bnip2, Bnip3, Brd1, Brinp2, Brinp3, Brsk2, Bsn, Bsx, Btbd19, Btbd3, Btbd7, Btbd9, Btg1, Btrc, Bub3, Lpar1, C030006K11Rik, C130026L21Rik, C1qa, C1ql2, C2cd5, C730034F03Rik, C80913, C85492, Ca1,
Ca10, Ca14, Ca3, Ca4, Cabp2, Cabp7, Cacna1a, Hpca, Cacna1b, Cacna1d, Cacna1e, Cacna1g, Cacna1h, Cacna2d2, Cacna2d3, Cacna2d4, Cacng1, Cacng2, Cacng5, Cacybp, Cadm1, Cadm3, Cadps, Calb1, Calm1, Calm2,
Caln1, Camk1g, Camk2a, Camk2b, Camsap3, Cand2, Capn11, Capn5, Capns1, Capza2, Carhsp1, Carmil2, Cartpt, Casp8ap2, Casp9, Cast, Cavin4, Cbfa2t3, Cbln1, Cbln4, Cby2, Ccdc158, Ccdc159, Ccdc174, Ccdc33,
Ccdc43, Ccdc50, Ccdc59, Ccdc61, Ccdc66, Ccdc77, Ccdc91, Ccdc92b, Cckar, Ccl1, Ccl17, Ccnc, Ccnd2, Ccnf, Ccnh, Ccnk, Ccnl1, Ccnq, Ccr7, Ccser2, Cct8l1, Cd177, Cd19, Cd1d1, Cd300e,
Cd37, Cd52, Cd53, Cd86, Cdc42ep1, Cdc42ep5, Cdc7, Cdca2, Cdcp3, Cdh12, Cdh13, Cdh2, Cdh20, Cdh22, Cdh26, Cdh3, Cdh4, Cdh6, Cdh7, Cdh8, Cdhr3, Cdk12, Cdk18, Cdk2ap2, Cdk5r1,
Cdk5r2, Cdk5rap1, Cdk8, Cdkn1a, Cdon, Cdyl, Ceacam2, Celf2, Celf3, Celf4, Celf6, Celsr3, Cemip, Cep131, Cep68, Cep70, Cep83, Ces1g, Cfap298, Cfap65, Cfp, Chat, Chchd3, Chd1l, Chd6,
Chga, Chgb, Chka, Chl1, Chordc1, Chpf, Chrd, Chrm3, Chrm4, Chrna3, Chrnb2, Chst1, Chst8, Ciita, Cimap1a, Cimap1c, Cinp, Cipc, Cited2, Ckap4, Ckmt1, Clec11a, Clec4f, Clip2, Clnk,
Clps, Clrn3, Clstn2, Clvs1, Clybl, Cmklr1, Cnga3, Cnnm1, Cnnm2, Cnot10, Cnot4, Cnpy3, Cnrip1, Cntn2, Cntn3, Cntn6, Cntnap2, Cntnap4, Coa6, Coa8, Cobl, Col11a1, Col13a1, Col5a3, Col6a6,
Col7a1, Comp, Cops2, Cops3, Coro6, Cox10, Cox6a2, Cox7b2, Cox8b, Cpe, Cpeb2, Cplx1, Cplx2, Cplx3, Cplx4, Cpne2, Cpne4, Cpne7, Cpne9, Cpsf1, Cpt1b, Cpxm2, Cpz, Cradd, Creg2,
Creld2, Crem, Crh, Crhr1, Crhr2, Crip2, Crmp1, Crocc, Crtac1, Crx, Cry1, Cry2, Cryaa, Cryba2, Cryba4, Cryz, Csf3r, Csmd1, Csnk2a1, Cstad, Cstf2t, Ctbp1, Ctdsp1, Ctdsp2, Ctnna3,
Ctnnb1, Ctnnbl1, Ctnnd2, Cttn, Cux2, Cwh43, Cx3cl1, Cxcl10, Cxxc5, Cyb5b, Cyb5r4, Cyb5rl, Cyc1, Cygb, Cyld, Cyp1b1, Cyp24a1, Cyp27b1, Cyp2e1, Cyp3a11, Cyp3a25, Cyp46a1, Cyp4f15, Cyp4f16, Cypt4,
Cyria, D11BWG0517E, D830013H23Rik, Dad1, Dagla, Dalrd3, Dao, Dapk1, Dapk2, Dbh, Dbndd2, Dbpht2, Dcaf1, Dclre1a, Dcp1a, Dcp1b, Dcun1d4, Dcx, Ddah2, Ddx1, Ddx20, Ddx25, Ddx3y, Ddx56, Def6,
Defa21, Defb51, Degs1l, Degs2, Dennd2a, Depdc5, Desi1, Dgkg, Dguok, Dhcr7, Dhdds, Cit, Dhrs7, Dhrs7b, Hrh2, Dhx32, Dhx35, Diablo, Diaph3, Dicer1, Dipk2a, Diras1, Disp2, Dleu7, Dlg4, Dlgap1,
Dlgap2, Dlgap3, Dlgap4, Dlx4, Dmap1, Dmrt1, Dmrta2, Dmtf1l, Dnaaf11, Dnah11, Dnah8, Dnai1, Dnaja3, Dnajb5, Dnajc18, Dnajc6, Dnajc9, Dnase1l3, Dner, Dnm1, Dnm2, Dnm3, Dnmbp, Dnmt3a, Dock2,
Dock4, Dok5, Dot1l, Dpf2, Dph2, Dpp10, Dpp6, Dpp9, Dppa2, Dppa3, Dpy19l1, Dpysl4, Dpysl5, Drd1, Drd2, Drd5, Drg2, Dscam, Dtnb, Dusp2, Dync1li1, Dync2i2, Dynll2, DYNLT1, Dyrk1a,
Dyrk1b, Dyrk3, Dysf, E130006D01Rik, E130018O15Rik, E2f2, E2f7, Ebf4, Ebi3, Ecd, Ecel1, Echdc1, Eda, Edn1, Edn2, Edn3, Eea1, Eef1a2, Eef1b2, Eef2kmt, Eefsec, Efcab6, Efhb, Efl1, Efna2,
Efnb3, Egr1, Egr4, Eid2, Eif2d, Eif2s3y, Eif3d, Eif3k, Eif3m, Eif4enif1, Eif4g3, Eipr1, Elavl2, Elavl3, Elavl4, Elfn1, Elmo1, Elovl2, Emilin1, Enc1, Endov, Enox1, Enpp3, Enpp7, Entpd2,
Epb41l3, Epc2, Epcam, Epha10, Epha4, Epha7, Epha8, Epm2a, Epn2, Epop, Eps8l1, Epx, Erc2, Ercc1, Erg, Erich2, Erich3, Ermard, Ermardl2, Espn, Esrp1, Esrrb, Ess2, Esyt1, Etfb,
Evc, Exoc3l, Exoc4, Exosc2, Exosc5, Extl3, Eya2, F12, Fa2h, Fads1, Fads2, Fam114a2, Fam13c, Fam161a, Fam163b, Fam184b, Fam241b, Fam53a, Fam78b, Fbxl18, Fbxl6, Fbxo2, Fbxo31, Fbxo39, Fbxo41,
Fbxo7, Fbxw11, Fbxw7, Fcgbpl1, Fcgr1, Fem1a, Fes, Fev, Fgd2, Fgd3, Fgf12, Fgf14, Fgf18, Fgf20, Fgf9, Fgfbp3, Fgg, Fh1, Fhit, Fhl3, Fhod3, Fibp, Fig4, Fign, Fis1,
Fitm2, Fiz1, Fkbp10, Flacc1, Flrt1, Flrt2, Flt4, Fmo9, Fnbp1l, Fndc5, Fntb, Fosb, Foxa2, Foxb1, Foxb2, Foxd1, Foxi2, Foxk1, Foxn3, Foxo6, Foxp4, Fstl4, Fstl5, Ftl1, Ftmt,
Fubp3, Fxyd4, Fxyd6, Fzd10, Fzd2, G0s2, Gab3, Gabarapl2, Gabra2, Gabrb3, Gabrd, Gad1, Gad2, Azin2, Galk2, Galnt10, Galnt13, Galnt18, Galnt9, Galntl5, Galr1, Garnl3, Gas6, Gast, Gatb,
Gbx1, Gcc1, Gdap1, Gdap1l1, Gdi2, Gfi1b, Gfm2, Gfpt2, Ghitm, Ghsr, Gid4, Git1, Gjb5, Gjd2, Gldnos, Gli3, Glra1, Glra3, Glrb, Glrx3, Glt1d1, Gm4792, Gm4894, Gm5087, Gm5094,
Gm826, Gm833, Gm839, Gmeb2, Gmnn, Gna13, Gna15, Gnao1, Gnas, Gnb1, Gng2, Gng4, Gng8, Gnl1, Gnptg, Gns, Golga5, Golga7b, Gosr2, Got2, Gp2, Gp5, Gpam, Gpatch1, Gpatch2l,
Gpcpd1, Gpihbp1, Gpm6a, Gpr12, Gpr132, Gpr149, Gpr153, Gpr158, Gpr19, Gpr26, Gpr4, Gpr6, Gprc5b, Gprin1, Gps2, Gpx5, Grap2, Grb10, Grb14, Gria2, Grid1, Grik2, Grik4, Grik5, Grin1,
Grin2a, Grin2c, Grip1, Grip2, Gripap1, Grk1, Grk6, Grm1, Grm4, Grm6, Gse1, Gspt1, Gsx1, Gtf2e1, Gtf2h2, Gtf3c5, Gtpbp3, Gtsf1l, Guca2b, Gucy1a1, Gucy1b2, H2-D1, H2-Q1, H2-T10, H2-T23,
H2ac25, Hacd2, Hagh, Haghl, Hao1, Hck, Hcls1, Hcn2, Hcn3, Hcrt, Hdac4, Helz, Hemk1, Hepacam, Hes1, Hes2, Hes3, Hhat, Hhatl, Hic1, Hid1, Hif1an, Higd2a, Hipk3, Hira,
Hk2, Hk3, Hkdc1, Hlcs, Hltf, Hmbox1, Hmg20a, Hmgb1, Hmgb4, Hmgn2, Hmgn3, Hmx1, Hnf4a, Hnrnpd, Hopx, Hpd, Hrh3, Hs3st3b1, Hs6st1, Hsd17b12, Hsd17b13, HSP110, Hspa4, Htr1a, Htr3a,
Htr5a, Htr6, Hunk, Iars1, Id4, Ier3ip1, Ifi27l2b, Ifitm6, Ifitm7, Ifnar2, Ifng, Ift22, Ift27, Ift43, Ift56, Iftap, Igbp1b, Igf2bp1, Igfals, Igfbpl1, Igsf21, Igsf3, Ihh, Ikbkb, Ikbkg,
Ikzf4, Il10rb, Il11, Il12rb1, Il17ra, Il17rd, Il22b, Il27ra, Il3, Il6ra, Il7, Ilf3, Immp2l, Ina, Incenp, Inf2, Inhbb, Inpp4a, Inpp5f, Ins1, Insyn1, Ints14, Ints5, Ints6, Ints8,
Ip6k2, Ipmk, Ipo13, Iqcb1, Iqcf4, Iqcg, Iqcj, Iqsec1, Iqsec3, Irf2bpl, Irx2, Irx4, Isca1, Isoc2b, Bri3, Itpr2, Itpr3, Itprid2, Itsn1, Iws1, Jade2, Jag2, Jakmip1, Jam2, Jam3,
Jchain, Jph2, Jph3, Jph4, Jrk, Kank1, Katna1, Kazald1, Kazn, Kbtbd4, Kbtbd8, Kcnab2, Kcnb1, Kcnc1, Kcnc2, Kcnd3, Kcnh1, Kcnh5, Kcnh6, Kcnip1, Kcnip2, Kcnj15, Kcnj6, Kcnk10, Kcnk12,
Kcnk3, Kcnk5, Kcnmb2, Kcnn4, Kcnq2, Kcnrg, Kcns2, Kcnt1, Kctd10, Kctd13, Kctd5, Kdm5d, Kdm7a, Khdrbs3, Kif11, Kif12, Kif13a, Kif5a, Kirrel1, Kirrel3, Kirrel3os, Kiss1r, Kiz, Klf13, Klf17,
Klf3, Klf6, Klf7, Klf9, Klhl7, Klhl8, Klkb1, Kmt5b, Kmt5c, Kncn, Knop1, KNS2, Kpnb1, Kptn, Krabd3, Krt10, Krt14, Krt76, Krt77, Krt86, Krt88, Krtap12-1, Ky, L1cam, L3mbtl4,
Lamb3, Lamc3, Lamp5, Lao1, Larp4b, Lbx1, Lbx2, Ldah, Lemd1, Lemd2, Lep, Letm2, Letmd1, Lgals3, Lgi2, Lgmn, Lgr5, Lhfpl4, Lhfpl5, Lhx1, Lhx2, Lhx3, Lhx4, Lhx5, Limk1,
Lin28a, Lin28b, Lingo1, Lingo2, Lipi, Lmo1, Lmo3, LOC218805, LOC432615, LOC432723, LOC432823, LOC432825, LOC432870, LOC433182, LOC433481, LOC433886, LOC434008, LOC434019, LOC434147, LOC434214, LOC434280, LOC436177, LOC436332, LOC545253, LOC545677,
LOC545952, LOC621239, LOC622319, LOC627585, LOC629734, LOC632778, Lpar3, Lpcat2b, Lrfn1, Lrfn2, Lrfn3, Lrig3, Lrit2, Lrp1, Lrp11, Lrp1b, Lrpprc, Lrr1, Lrrc15, Lrrc4c, Lrrc9, Lrrn2, Lrrn3, Lrrtm4, Lsg1,
Luc7l3, Ly6c1, Ly6g5c, Ly6g6c, Ly6h, Lypd4, Lypd6b, Lypla1, Lysmd3, Lzic, Lzts2, Macrod1, Macroh2a1, Mad1l1, Madd, Maea, Mafb, Magi1, Mamdc2, Man1b1, Man2a2, Man2b2, Man2c1, Maneal, Manf,
Map1b, Map1lc3b, Map2k4, Map2k5, Map3k14, Map3k7, Map3k7cl, Map3k9, Map4k1, Mapk11, Mapk1ip1l, Mapk8ip1, Mapk8ip2, Mapkap1, Mapkapk2, Mapre3, Mapt, Marco, Masp2, Mast1, Mat2b, Matn1, Mb21d2, Mc3r, Mc4r,
Mcc, Mchr1, Mcph1, Mdga2, Mdh1b, Med10, Med13l, Med18, Med23, Med27, Mef2d, Megf11, Melk, Metrn, Mettl13, Mettl2, Mfap3, Mfng, Mgat3, Mgat5b, MGC29393, MGC29978, MGC48079, MGC58177, Micu1,
Mims2, Mkln1, Mkrn2, Mmp24, Mms22l, Mob3c, Mobp, Morc1, Mov10, Mplkip, Mpped1, Mpv17, Mpv17l, Mras, MRG2, Mrm1, Mroh5, Mrpl10, Mrpl17, Mrpl39, Mrpl58, Mrps33, Mrps5, Mrps6, Mrto4,
Msh6, Msi2, Msl1, Msra, Msrb2, Msx1, Msx2, Mta1, Mtcl1, Mterf2, Mtfp1, Mthfs, Mtmr14, Mtmr3, Mtmr9, Mtnr1b, Mtor, Mtus2, Mul1, Mvb12b, Mycn, Myef2, Myg1, Myh14, Myh2,
Myo16, Myo18a, Myo3a, Myo5b, Myo9b, Myod1, Myrip, Myt1, Myt1l, N.A., N28178, N4bp3, Naa35, Nabp2, Nagpa, Naip2, Naip5, Nanog, Nanos2, Nanp, Napb, Nav1, Nav2, Naxe, Ncald,
Ncam1, Ncan, Ncbp2, Ncbp2as2, Nck1, Nckap1l, Ncln, Ncoa5, Ncr1, Ncs1, Ndst1, Ndufa12, Ndufaf3, Ndufb11b, Ndufb3, Ndufs1, Ndufs3, Nebl, Nectin1, Nectin2, Nedd1, Nedd4l, Nedd9, Nefl, Nefm,
Nek11, Nek6, Nelfb, Nell1, Nell2, Neo1, Neurod1, Neurod2, Neurod4, Neurog3, Nf2, Nfam1, Nfasc, Nfat5, Nrf1, Nfe2l1, Nfic, Ngdn, Nhlrc1, Ninj2, Nipbl, Nkain3, Nkain4, Nkx3-2, Nlk, Nlrp14,
Nlrp4a, Nlrp4c, Nlrp5, Nlrp9a, Nmnat1, Nmnat2, Nms, Nmur2, Noa1, Arc, Nos1, Nos2, Npas1, Npas4, Npc1, Npc2, Npdc1, Npepl1, Nphp3, Nphs1, Nploc4, Npm2, Nppa, Nppb, Nptx1,
Nptx2, Nptxr, Npy2r, Nr1d1, Nr2c1, Nr2e1, Nr2f1, Nr4a1, Nr5a2, Nrcam, Nrg3, Nrip3, Nrsn1, Nrxn1, Nrxn2, Nrxn3, Nsa2, Nsf, Nsg1, Nsl1, Nsun2, Nsun3, Nt5c3b, Ntm, Ntn1,
Ntrk2, Ntrk3, Ntsr2, Nucb2, Nudt15, Nudt3, Nudt4, Nup210, Nup43, Nup50l, Nup54, Nupr2, Nvl, Nwd1, Nxnl2, Nxpe4, Nxph1, Nxph2, Ocln, ODZ2, Ogdh, Olfm1, Olfm3, Olfm4, Olig1,
Oma1, Onecut1, Onecut2, Oprl1, Oprm1, Or13a28, Or13c3, Or13c7b, Or14a260, Or1e16, Or2b11, Or2bd2, Or2g7, Or5bw2, Or9k2, Orc5, ORF61, Orm1, Os9, Osbp2, Osbpl2, Osbpl3, Osmr, Otoa, Otog,
Otop3, Otor, Otp, Otud7a, Ovca2, P4htm, Pabpc6, Pacrgl, Padi4, Pafah1b3, Pah, Pank1, Pantr1, Papola, Paqr7, Paqr9, Pard3, Parg, Parm1, Parp1, Parvb, Parvg, Pax2, Pax4, Pax7,
Pax8, Paxip1, Pbx3, Pcbd1, Pcbp3, Pcdh1, Pcdh17, Pcdh7, Pcdh8, Pcdha1, Pcdha2, Pcdhac1, Pcdhb3, Pcdhga10, Pcdhga5, Pcgf5, Pcif1, Pcmt1, Pcnx4, Pcsk1, Pcsk2, Pdcd6ip, Pde2a, Pde4d, Pde4dip,
Pde5a, Pdgfc, Pdia5, Pdlim4, Pdpn, Pdss1, Pdyn, Pepd, Pex2, Pex3, Pfkm, Pgbd5, Pggt1b, Pgk2, Pglyrp3, Pglyrp4, Pgm1, Phactr1, Phactr3, Phf12, Phf2, Phkb, Phyhipl, Pigq, Pigs,
Pigv, Pik3ap1, Pik3cb, Pik3r1, Pim3, Pip5k1a, Pipox, Pisd-ps3, Pitpnm2, Pitpnm3, Pitx1, Piwil1, Pja1, Pja2, Pkd1l2, Pknox1, Pla2g6, Plat, Plcd4, Plce1, Plcg2, Plch2, Pld5, Plek, Plekhb2,
Plekhf2, Plet1, Plod3, Plpp3, Plppr1, Pls3, Pltp, Plxdc2, Plxna1, Plxna2, Plxna4, Pmaip1, Pmm2, Pnma2, Pnpla3, Podxl, Pogk, Poln, Polq, Polr1b, Polr2b, Rbp7, Polr3b, Polr3k, Pomc,
Pop5, Pou2f2, Pou3f2, Pou4f2, Ppargc1b, Ppfia2, Ppfia3, Ppih, Ppip5k1, Ppl, Ppm1b, Ppm1e, Ppme1, Ppp1r13l, Ppp1r16b, Ppp1r26, Ppp1r3c, Ppp2r2c, Ppp2r5c, Ppp3ca, Ppp4r4, Ppp6c, Ppt2, Prdm1, Prdm16,
Prelid3b, Prex2, Mbp, Prima1, Prkar2a, Prkca, Prkcb, Prkce, Prkcz, Prkd2, Prkg1, Prm1, Prmt6, Prmt8, Prnd, Proc, Prodh, Prom2, Prox2, Prph2, Prr5l, Prrc2a, Prss27, Prss40, Psd,
Psd2, Psd3, Psmb2, Psmd11, Psmf1, Psmg3, Pten, Ptf1a, Ptges, Ptgis, Ptgr2, Pthlh, Ptk2b, Ptpn11, Ptprd, Ptprf, Ptprm, Ptprn, Ptprn2, Ptprr, Ptprt, Ptpru, Pura, Pus3, Pus7l,
Pwwp3a, Qki, Qpctl, Qsox2, Qtrt1, Qtrt2, Rab10os, Rab11fip4, Rab28, Rab33b, Rab35, Rab37, Rab39a, Rab39b, Rab3c, Rab44, Rab4a, Rab5c, Rab7, Rabac1, Rabep2, Rabgap1l, Rac2, Racgap1, Rack1,
Rad18, Rad54l2, Raf1, Rai2, Ralgapa1, Ralgapa2, Ralgps2, Ramp2, Rap1gap2, Rapgef1, Rapgef6, Rars1, Rasgef1b, Rasl10b, Rassf2, Rassf3, Rbbp6, Rbfa, Rbfox1, Rbm19, Rbms3, Rbmxl1, Rbmxl2, RBMY1A1, Rchy1,
Rdh13, Rdh16, Rdm1, Reep2, Rell2, Reln, Resp18, Rest, Retreg1, Retreg3, Rex2, Rexo4, Rfx4, Rfxank, Rgmb, Rgr, Rgs17, Rgs18, Rgs20, Rgs7, Rgs9, Rhbdl3, Rhbg, Rhcg, Rhot1,
Rhpn1, Ric3, Riiad1, Rims2, Rims3, Rims4, Ripply3, Rlim, Rmnd5b, Rnaseh1, Rnd1, Rnf125, Rnf145, Rnf32, Rnf38, Snurf, Rnf6, Sag, Rnps1, Robo2, Rom1, Ropn1l, Rora, Rpap3, Rpe,
Rph3a, Rpl13, Rpl14, Rpl21, Rpl22, Rpl26, Rpl29, Rpl38, Rpl7l1, Rplp1, Rpp25, Rprm, Rprml, Rps15a, Rps19bp1, Rps21, Rps7, Rptor, Rpusd4, Rragc, Rtbdn, Rtl6, Rtn1, Rtn2, Rtn4r,
Rtp1, Rttn, Rufy1, Rundc3a, Runx1t1, Rxfp2, Rxfp3, Rxra, Rxrb, Rybp, Ryr2, Cabp1, S1pr3, S1pr4, S69381, Sall1, Sall3, Samd14, Samd3, Sap30, Sarm1, Satb2, Saxo2, Saxo4, Sbk1,
Sc5d, Scamp5, Scap, Scarb2, Scart1, Scd1, Scel, Scg3, Scgb2b2, Scgb2b20, Scgb2b24, Scgb2b26, Scgn, Scmh1, Scml2, Scn10a, Scn3b, Scnn1g, Scrt1, Scube1, Sdhaf1, Sdk1, Sec11c, Sec14l1, Sec14l3,
Sec16b, Sec22b, Sec23ip, Sel1l, Selp, Sema4f, Sema5b, Sema6a, Sema6d, Sema7a, Senp1, Senp2, Sesn2, Setx, Sez6, Sez6l2, Sf3b5, Sfrp2, Sfswap, Sfxn1, Sgcb, Sgcd, Sgcz, Sgpp1, Sgsm1,
Sgta, Sh2d3c, Sh2d4b, Sh3gl3, Sh3pxd2b, Sharpin, Shfl, Shh, Shmt1, Shmt2, Shox2, Shpk, Shq1, Shroom3, Siglecf, Siglecl2, Sik1, Sik2, Sirt7, Six6, Skap1, Skor1, Slc10a7, Slc12a5, Slc12a7,
Slc13a3, Slc16a14, Slc16a9, Slc17a6, Slc18a1, Slc1a3, Slc23a4, Slc24a5, Slc25a21, Slc25a26, Slc25a27, Slc25a30, Slc25a33, Slc25a40, Slc26a11, Slc26a4, Slc26a5, Slc26a7, Slc26a9, Slc27a4, Slc28a3, Slc29a1, Slc2a1, Slc2a9, Slc30a5,
Slc31a2, Slc32a1, Slc33a2, Slc35b4, Slc35c1, Slc35f3, Slc35f4, Slc35h1, Slc37a3, Slc39a3, Slc39a4, Slc4a1, Slc4a1ap, Slc4a9, Slc52a3, Slc5a11, Slc5a5, Slc6a11, Slc6a17, Slc6a5, Slc7a14, Slc8a1, Slc8a2, Slc8a3, Slc9a7,
Slc9a8, Slc9a9, Slco2b1, Slco4a1, Slco5a1, Slit1, Slit2, Slitrk1, Smad2, Smad5, Smarcal1, Smarcc1, Smarcd3, Smarce1, Smim14, Smim48, Snap25, Sncaip, Sncb, Sned1, Snhg11, Snph, Snrk, Snta1, Sntg1,
Sntg2, Snu13, Snx1, Snx2, Snx29, Sobp, Sohlh1, Sorbs1, Sorbs3, Sorcs1, Sorcs2, Sorcs3, Sorl1, Sox1, Sp110, Sp140l1, Sp4, Spaar, Spaca7, Spag9, Spata16, Spata19, Spata2, Spata20, Spata24,
Spata31e2, Spata31e3, Spata32, Spata7, Spats1, Spdef, Speer4a1, Spg7, SPIN, Spink2, Spire2, Spns3, Spock1, Spock3, Sppl2b, Sppl2c, Spred3, Spsb1, Sptbn4, Sptlc3, Src, Srcin1, Srd5a1, Srm, Srp54a,
Srpk1, Srrm3, Srrm4, Srxn1, Ss18, Ssr2, Sst, Sstr3, Sstr4, Ssu72, Ssxb13, Ssxb3, St18, St3gal3, St6gal1, St6galnac2, St6galnac3, St6galnac5, St7, St8sia1, St8sia3, St8sia5, Stab2, Stag1, Stambp,
Stat5b, Stc2, Steap3, Stk17b, Stk32c, Stk35, Stk38, Stmn1, Stmn2, Stmn3, Stmn4, Stoml2, Stra6, Stra6l, Stx16, Stx18, Stx1a, Suclg2, Suds3, Sult4a1, Suox, Supt5, Supt7l, Svop, Swt1,
Sycn, Syn2, Syndig1l, Syp, Sypl2, Syt1, Syt13, Syt14, Syt17, Syt3, Syt4, Syt5, Syt9, Tac2, Tac4, Tacstd2, Tada1, Tada3, Taf1b, Tafa1, Tagap1, Tamalin, Tas1r3, Tasp1, Tbc1d1,
Tbc1d19, Tbc1d2, Tbc1d20, Tbc1d22a, Tbc1d7, Tbcb, Tbcd, Tbcel, Tbk1, Tbkbp1, Tbl1xr1, Tbl2, Tbx19, Tbx20, Tbx21, Tbx3, Tcaim, Tcerg1, Tcerg1l, Tcf20, Tcf7, Tcl1, TCTE3, Tead1, Teddm3,
Tef, Tefm, Tekt1, Tenm4, Terf2ip, Tex101, Tex2, Tex264, Tfap2c, Tfap2d, Tfcp2l1, Tha1, Thnsl1, Thoc5, Thumpd3, Thy1, Tigd3, Timeless, Timm29, Timm8a1, Tle3, Tlk2, Tll1, Tll2, Tlr9,
Tlx1, Tm9sf3, Tmc1, Tmc7, Tmcc3, Tmco4, Tmed4, Tmed9, Tmem106a, Tmem108, Tmem114, Tmem120a, Tmem121, Tmem121b, Tmem126a, Tmem126b, Tmem128, Tmem132d, Tmem132e, Tmem144, Tmem151b, Tmem161b, Tmem17, Tmem174, Tmem18,
Tmem198, Tmem200a, Tmem222, Tmem232, Tmem242, TMEM28, Tmem40, Tmem41a, Tmem43, Tmem51, Tmem63c, Tmem68, Tmem86b, Tmem98, Tmie, Tmpo, Tmprss13, Tmprss5, Tnfrsf11a, Tnfrsf17, Tnfrsf8, Tnfsf10, Tnni3k, Tnr, Tob2,
Top1, Top3b, Toporsl, Tor1aip1, Tor1b, Tph2, Tpk1, Tpp1, Tppp, Tpra1, Tpt1, Traf1, Trappc8, Trappc9, Trerf1, Trhde, Trim17, Trim27, Trim28, Trim29, Trim31, Trim36, Trim44, Trim60, Trim61,
Trim62, Trim66, Trim80, Trim9, Trip12, Trmt44, Trmt61a, Trp53i11, Trp53inp1, Trp53rkb, Trp73, Trpc3, Trpm1, Trpc7, Trpm3, Tsen2, Tsga13, Tsku, Tsn, Tsnax, Tspan10, Tspan15, Tspan17, Tspear, Tssk2,
Ttbk1, Ttc14, Ttc22, Ttc29, Ttc39b, Ttc39c, Ttc4, Ttc8, Tti1, Ttl, Ttll1, Tubb3, Tubg1, Tubgcp3, Tulp4, Tusc3, Twist2, Twnk, Txnrd1, Tyrp1, Tyw1, Uba5, Ubash3a, Ube2e1, Ube2g2,
Ube2j2, Ube2s, Ube3b, Ubiad1, Ublcp1, Ubr2, Ubxn10, Uck2, Ucn, Ugt3a1, Ugt3a2, Ulk1, Umodl1, Unc13a, Unc5a, Unc5b, Unc5c, Unc5cl, Unc5d, Uncx, Upf1, Upp2, Usp12, Usp15, Usp37,
Usp46, Usp47, Usp9y, Uspl1, Utp11, Utp3, Uty, Uxs1, Vamp3, Vapb, Vash1, Veph1, Vkorc1l1, Vmn1r171, Vmn1r235, Vmn1r28, Vmn1r66, Vmn2r66, Vpreb1a, Vps13a, Vps25, Vps26c, Vps33a, Vps37b, Vps52,
Vrk1, Vrk3, Vstm2b, Vstm2l, Vti1a, Vwa3b, Vwc2l, Wars1, Wasf1, Wasf3, Wdr1, Wdr11, Wdr24, Wdr25, Wdr72, Wdr95, Wfs1, Whrn, Wipi2, Wnt1, Wnt11, Wnt3a, Wnt7b, Wnt8b, Wrap73,
Wscd2, Wwp2, X83328, Xcl1, Xkr4, Xkr6, Xkr7, Xpo1, Xpo6, Xpo7, Rad51, Xylb, Yif1a, Yju2, Yju2b, Ykt6, Ythdf1, Ywhah, Ywhaq, Yy1, Zap70, Zbtb16, Zbtb18, Zbtb20, Zbtb45,
Zbtb49, Zc3h10, Zc3h11a, Zc3h12a, Zc3h13, Zc3h3, Zc3hav1, Zcchc14, Zcchc7, Zdhhc2, Zdhhc25, Zdhhc4, Zdhhc6, Zdhhc7, Zfand2a, Zfand3, Zfat, Zfhx2, Zfp113, Zfp160, Zfp2, Zfp207, Zfp219, Zfp281, Zfp322a,
Zfp326, Zfp37, Zfp410, Zfp423, Zfp454, Zfp469, Zfp516, Zfp536, Zfp579, Zfp619, Zfp638, Zfp646, Zfp653, Zfp654, Zfp661, Zfp668, Zfp672, Zfp689, Zfp704, Zfp715, Zfp78, Zfp787, Zfp821, Zfp865, Zfp869,
Zfpm1, Zfy1, Zfy2, Zfyve28, Zik1, Zmat4, Zmiz1, Zmpste24, Znf41-ps, Znhit1, Znhit3, Zscan10, Zswim5

Gene set: CHiP REST-18959480
Study: PMID:18959480
